ytiC iModulon
Escherichia coli K-12 MG1655, iModulonDB, dataset modulome

Function: Unknown
Category: Unknown
Method: independent component analysis of an RNA expression compendium
Expression variance explained: 0.11%

Member genes:
- ytiC (b4720): protein YtiC
- ytiD (b4721): protein YtiD
